# HEMOGLOBIN COMPLEX

Organism: Homo sapiens
Source: Enrichr library COMPARTMENTS Curated 2025
Set type: proteins located in a subcellular compartment
Resource: https://compartments.jensenlab.org/Search

Genes (12):
AHSP, HBG1, LRP5, CYB5R3, HBQ1, HBG2, HBD, HBB, HBZ, HBE1, HBA2, HBA1
